Organism: Mus musculus
Source: Enrichr library Allen Brain Atlas 10x scRNA 2021
Set type: marker genes of a cell type
Resource: https://portal.brain-map.org/

Up-regulated or higher (6):
- Cbln2 (cerebellin 2 precursor protein)
- Cdh18 (cadherin 18)
- Chrm2 (cholinergic receptor, muscarinic 2, cardiac)
- Lrrn3 (leucine rich repeat protein 3, neuronal)
- Plvap (plasmalemma vesicle associated protein)
- Xkr6 (XK related 6)

Down-regulated or lower (51):
- Enox1 (ecto-NOX disulfide-thiol exchanger 1)
- Setbp1 (SET binding protein 1)
- Gng2 (guanine nucleotide binding protein (G protein), gamma 2)
- Rere (arginine glutamic acid dipeptide (RE) repeats)
- Lrrtm4 (leucine rich repeat transmembrane neuronal 4)
- Mllt3 (myeloid/lymphoid or mixed-lineage leukemia; translocated to, 3)
- Tmem178b (transmembrane protein 178B)
- GM26848
- Htt (huntingtin)
- Cit (citron)
- Pde10a (phosphodiesterase 10A)
- Rab3c (RAB3C, member RAS oncogene family)
- Rasgef1b (RasGEF domain family, member 1B)
- Mtch1 (mitochondrial carrier 1)
- Gda (guanine deaminase)
- Ptk2b (PTK2 protein tyrosine kinase 2 beta)
- Nrxn3 (neurexin III)
- Gabbr2 (gamma-aminobutyric acid type B receptor subunit 2)
- Timp2 (tissue inhibitor of metalloproteinase 2)
- Pea15a (proliferation and apoptosis adaptor protein 15A)
- Ncoa1 (nuclear receptor coactivator 1)
- Cacna1b (calcium channel, voltage-dependent, N type, alpha 1B subunit)
- Astn1 (astrotactin 1)
- GM26733
- Rsrp1 (arginine/serine rich protein 1)
- Snrnp70 (small nuclear ribonucleoprotein 70 (U1))
- Sorbs1 (sorbin and SH3 domain containing 1)
- Caln1 (calneuron 1)
- Ftx (Ftx transcript, Xist regulator, non-protein coding)
- Fam171b (family with sequence similarity 171, member B)
- Sorbs2 (sorbin and SH3 domain containing 2)
- Ndfip1 (Nedd4 family interacting protein 1)
- Klhl29 (kelch-like 29)
- Amph (amphiphysin)
- Nfib (nuclear factor I/B)
- Trio (triple functional domain (PTPRF interacting))
- Rbfox2 (RNA binding protein, fox-1 homolog (C. elegans) 2)
- Cyria (CYFIP related Rac1 interactor A)
- Gpr158 (G protein-coupled receptor 158)
- Shank1 (SH3 and multiple ankyrin repeat domains 1)
- Gria1 (glutamate receptor, ionotropic, AMPA1 (alpha 1))
- Grid2 (glutamate receptor, ionotropic, delta 2)
- Bri3 (brain protein I3)
- Ube2ql1 (ubiquitin-conjugating enzyme E2Q family-like 1)
- Atp8a1 (ATPase phospholipid transporting 8A1)
- Mzt1 (mitotic spindle organizing protein 1)
- Ncs1 (neuronal calcium sensor 1)
- Auts2 (autism susceptibility candidate 2)
- Hycc2 (hyccin PI4KA lipid kinase complex subunit 2)
- Eml6 (echinoderm microtubule associated protein like 6)
- Cnih2 (cornichon family AMPA receptor auxiliary protein 2)

Gene list: Mouse 309 L5 NP CTX
